ANISOMYCIN
Homo sapiens, Harmonizome dataset DrugBank Drug Targets

An antibiotic isolated from various Streptomyces species. It interferes with protein and DNA synthesis by inhibiting peptidyl transferase or the 80S ribosome system. (Chemical Entities of Biological Interest Ontology, CHEBI_338412)

Link: http://www.drugbank.ca/drugs/DB07374
Set type: drug
Association: protein-drug associations by manual literature curation
Measurement: association by literature curation

Genes (13):
- RPL37 (ribosomal protein L37)
- RPL19 (ribosomal protein L19)
- RPL3 (ribosomal protein L3)
- RPL11 (ribosomal protein L11)
- RSL24D1 (ribosomal L24 domain containing 1)
- RPL15 (ribosomal protein L15)
- RPL23 (ribosomal protein L23)
- RPL8 (ribosomal protein L8)
- SNU13 (small nuclear ribonucleoprotein 13)
- RPL23A (ribosomal protein L23a)
- RPL10L (ribosomal protein L10 like)
- RPL13A (ribosomal protein L13a)
- RPL26L1 (ribosomal protein L26 like 1)
